# NEDD4

Organism: Homo sapiens
Source: miEAA, miRTarBase mature

microRNAs (4):
hsa-miR-30c-5p, hsa-let-7b-5p, hsa-miR-124-3p, hsa-miR-590-3p
